# long retina cone cell outer segment

Organism: Mus musculus
Source: Mouse Genome Informatics, Mammalian Phenotype annotations of single-gene genotypes

increased length of the retinal cone cell outer segment

Genes whose perturbation gives this phenotype (1):
- Rab28 (RAB28, member RAS oncogene family): Rab28<tm1d(EUCOMM)Hmgu>/Rab28<tm1d(EUCOMM)Hmgu> PMID:30228185; Rab28<tm1d(EUCOMM)Wtsi>/Rab28<tm1d(EUCOMM)Wtsi> PMID:30228185

Identifier: MP:0014332
Synonyms: increased retinal cone cell outer segment length; long COS
Parent terms: is a abnormal retina cone cell outer segment morphology; is a long photoreceptor outer segment
